# platelet alpha granule

Organism: Mus musculus
Source: Gene Ontology annotations
Aspect: cellular component
Evidence codes: IBA biological aspect of ancestor; IDA direct assay; IEA electronic annotation; ISO sequence orthology; ISS sequence or structural similarity

A secretory organelle found in blood platelets, which is unique in that it exhibits further compartmentalization and acquires its protein content via two distinct mechanisms: (1) biosynthesis predominantly at the megakaryocyte (MK) level (with some vestigial platelet synthesis) (e.g. platelet factor 4) and (2) endocytosis and pinocytosis at both the MK and circulating platelet levels (e.g. fibrinogen (Fg) and IgG).

Genes annotated directly (6):
- Serpine2 (serine (or cysteine) peptidase inhibitor, clade E, member 2): located in, ISO; IEA
- Serpina5 (serine (or cysteine) peptidase inhibitor, clade A, member 5): located in, ISS; IEA; ISO
- F5 (coagulation factor V): is active in, IBA | located in, IDA PMID:12816857; IEA
- Treml1 (triggering receptor expressed on myeloid cells-like 1): located in, IDA PMID:15100151; ISO
- F8 (coagulation factor VIII): located in, IEA
- Pf4 (platelet factor 4): located in, ISO; IEA

Genes annotated directly: located in, IEA; ISO (5):
- Vps33b (vacuolar protein sorting 33B)
- Stxbp3 (syntaxin binding protein 3)
- Thbs2 (thrombospondin 2)
- Sparc (secreted acidic cysteine rich glycoprotein)
- Fgb (fibrinogen beta chain)

Genes annotated directly: located in, ISO (9):
- Thbs1 (thrombospondin 1)
- Igfbp3 (insulin-like growth factor binding protein 3)
- Ppbp (pro-platelet basic protein)
- Stxbp1 (syntaxin binding protein 1)
- Vamp7 (vesicle-associated membrane protein 7)
- Igf1 (insulin-like growth factor 1)
- Fga (fibrinogen alpha chain)
- Fgg (fibrinogen gamma chain)
- Mmrn1 (multimerin 1)

Further genes annotated to more specific terms (2):
- Snca (synuclein, alpha)
- Selp (selectin, platelet)

Identifier: GO:0031091
Synonyms: platelet alpha-granule
Parent terms: is a secretory granule
Child terms with annotated genes: platelet alpha granule membrane (3)
